Organism: Homo sapiens
Source: Harmonizome dataset GeneRIF Biological Term Annotations
Set type: biological term
Association: gene-biological term associations from literature-supported statements describing functions of genes
Measurement: association by literature curation

Genes (10):
SLC6A4, MTHFR, COMT, HTR1B, SLC6A3, DRD4, CALY, ADRA2A, DRD1, STS

Gene set: inattentive
